G-quadruplex DNA formation (GO:0071919)
Homo sapiens, miEAA, GO Annotations indirect mature

microRNAs (191):
hsa-let-7a-5p, hsa-let-7e-5p, hsa-miR-100-3p, hsa-miR-1226-3p, hsa-miR-1249-5p, hsa-miR-1252-5p, hsa-miR-1273h-5p, hsa-miR-1275, hsa-miR-1285-3p, hsa-miR-1286, hsa-miR-1304-3p, hsa-miR-1321, hsa-miR-143-5p, hsa-miR-149-3p, hsa-miR-183-5p, hsa-miR-184, hsa-miR-185-3p, hsa-miR-186-5p, hsa-miR-196a-3p, hsa-miR-197-3p, hsa-miR-2276-3p, hsa-miR-25-5p, hsa-miR-26a-5p, hsa-miR-29a-3p, hsa-miR-29b-3p,
hsa-miR-29c-3p, hsa-miR-302b-5p, hsa-miR-302d-5p, hsa-miR-30b-3p, hsa-miR-30c-1-3p, hsa-miR-30c-2-3p, hsa-miR-31-5p, hsa-miR-3120-5p, hsa-miR-3122, hsa-miR-3126-5p, hsa-miR-3145-5p, hsa-miR-3148, hsa-miR-3160-3p, hsa-miR-3187-3p, hsa-miR-3187-5p, hsa-miR-323a-3p, hsa-miR-328-5p, hsa-miR-330-3p, hsa-miR-3618, hsa-miR-363-5p, hsa-miR-3658, hsa-miR-3664-5p, hsa-miR-3672, hsa-miR-3680-3p, hsa-miR-3689a-3p,
hsa-miR-3689b-3p, hsa-miR-3689c, hsa-miR-3689d, hsa-miR-369-3p, hsa-miR-374c-5p, hsa-miR-377-5p, hsa-miR-3913-5p, hsa-miR-3919, hsa-miR-4260, hsa-miR-4282, hsa-miR-4325, hsa-miR-4329, hsa-miR-4422, hsa-miR-4432, hsa-miR-4433a-3p, hsa-miR-4435, hsa-miR-4447, hsa-miR-4472, hsa-miR-4487, hsa-miR-450a-1-3p, hsa-miR-450a-2-3p, hsa-miR-450b-5p, hsa-miR-4510, hsa-miR-4517, hsa-miR-4522,
hsa-miR-4524a-3p, hsa-miR-4533, hsa-miR-454-5p, hsa-miR-455-3p, hsa-miR-4638-5p, hsa-miR-4651, hsa-miR-4656, hsa-miR-4662a-3p, hsa-miR-4665-5p, hsa-miR-4695-5p, hsa-miR-4696, hsa-miR-4701-5p, hsa-miR-4709-3p, hsa-miR-4728-5p, hsa-miR-4733-3p, hsa-miR-4739, hsa-miR-4756-3p, hsa-miR-4756-5p, hsa-miR-4767, hsa-miR-4768-3p, hsa-miR-4793-3p, hsa-miR-490-3p, hsa-miR-495-3p, hsa-miR-507, hsa-miR-5186,
hsa-miR-5189-3p, hsa-miR-5189-5p, hsa-miR-5197-5p, hsa-miR-548s, hsa-miR-557, hsa-miR-5572, hsa-miR-5579-5p, hsa-miR-558, hsa-miR-5583-3p, hsa-miR-564, hsa-miR-5681a, hsa-miR-5681b, hsa-miR-5682, hsa-miR-5688, hsa-miR-5692a, hsa-miR-588, hsa-miR-596, hsa-miR-608, hsa-miR-6086, hsa-miR-612, hsa-miR-6125, hsa-miR-6127, hsa-miR-6129, hsa-miR-6130, hsa-miR-6133,
hsa-miR-6134, hsa-miR-6499-3p, hsa-miR-651-3p, hsa-miR-6510-3p, hsa-miR-6513-5p, hsa-miR-6516-5p, hsa-miR-655-3p, hsa-miR-658, hsa-miR-665, hsa-miR-6732-5p, hsa-miR-6741-3p, hsa-miR-6745, hsa-miR-6751-5p, hsa-miR-6752-5p, hsa-miR-6756-5p, hsa-miR-6766-5p, hsa-miR-6779-5p, hsa-miR-6780a-5p, hsa-miR-6782-3p, hsa-miR-6785-5p, hsa-miR-6788-5p, hsa-miR-6790-3p, hsa-miR-6795-3p, hsa-miR-6795-5p, hsa-miR-6797-5p,
hsa-miR-6799-5p, hsa-miR-6803-5p, hsa-miR-6807-5p, hsa-miR-6826-3p, hsa-miR-6842-5p, hsa-miR-6846-5p, hsa-miR-6848-5p, hsa-miR-6851-5p, hsa-miR-6860, hsa-miR-6861-3p, hsa-miR-6864-3p, hsa-miR-6871-3p, hsa-miR-6875-5p, hsa-miR-6880-5p, hsa-miR-6883-3p, hsa-miR-6883-5p, hsa-miR-6885-5p, hsa-miR-6887-3p, hsa-miR-6887-5p, hsa-miR-6888-3p, hsa-miR-6888-5p, hsa-miR-6890-3p, hsa-miR-7-1-3p, hsa-miR-7-2-3p, hsa-miR-7106-5p,
hsa-miR-7109-5p, hsa-miR-7110-5p, hsa-miR-764, hsa-miR-769-5p, hsa-miR-7703, hsa-miR-7847-3p, hsa-miR-7851-3p, hsa-miR-7854-3p, hsa-miR-877-3p, hsa-miR-887-5p, hsa-miR-889-3p, hsa-miR-891a-3p, hsa-miR-892c-5p, hsa-miR-92a-2-5p, hsa-miR-92b-5p, hsa-miR-939-3p
